Actinin-type actin-binding domain, conserved site
Homo sapiens, Harmonizome dataset InterPro Predicted Protein Domain Annotations

Link: https://www.ebi.ac.uk/interpro/entry/IPR001589
Set type: protein domain
Association: protein-protein domain associations by sequence similarity to domain signatures
Measurement: association by computational motif search

Genes (23):
ACTN1, ACTN2, ACTN3, ACTN4, CLMN, DMD, DST, FLNA, FLNB, FLNC, LCP1, MACF1, PLEC, PLS1, PLS3, SPTB, SPTBN1, SPTBN2, SPTBN4, SPTBN5, SYNE1, SYNE2, UTRN
